Compound: VARGATEF
Species: Homo sapiens
Database: DGIdb

Targets (8):
- FGFR1 (fibroblast growth factor receptor 1): inhibitor; TALC
- FGFR3 (fibroblast growth factor receptor 3): inhibitor; TALC
- PDGFRB (platelet derived growth factor receptor beta): inhibitor; TALC
- FGFR2 (fibroblast growth factor receptor 2): inhibitor; TALC
- FLT4 (fms related receptor tyrosine kinase 4): inhibitor; TALC
- FLT1 (fms related receptor tyrosine kinase 1): inhibitor; TALC
- KDR (kinase insert domain receptor): inhibitor; TALC
- PDGFRA (platelet derived growth factor receptor alpha): inhibitor; TALC
